positive regulation of interleukin-22 production
Homo sapiens, Gene Ontology annotations

Any process that activates or increases the frequency, rate, or extent of interleukin-22 production.

Identifier: GO:0032746
Synonyms: positive regulation of IL-22 production; up regulation of interleukin-22 production; up-regulation of interleukin-22 production; upregulation of interleukin-22 production
Parent terms: is a positive regulation of cytokine production; is a regulation of interleukin-22 production
Regulates: positively regulates interleukin-22 production
Aspect: biological process
Evidence codes: ISS sequence or structural similarity

Genes annotated directly (1):
- GPR65 (G protein-coupled receptor 65): involved in, ISS
